Transcription factor: SIX2 (SIX homeobox 2)
Organism: Homo sapiens
Source: TFLink, small- and large-scale evidence (part 1 of 2)

Targets (3670):
CISH, ZNF616, KBTBD13, ALDH3A2, ZNF273, PNLIPRP2, CPZ, NCAM1, ERMN, CPT1A, HRAS, SLC1A3, KCNH8, CDH7, GSDME, PTPN13, NSUN3, LY6G5C, PFN2, SYNJ2BP-COX16, SGO1, OSBPL5, PRCP, RCN1, SCN3B,
CCDC30, SYNJ2, CBX2, RANBP2, AVPR1A, PTK2B, USP43, SNRNP25, PARP3, COBLL1, MAP3K7CL, USP3, ANXA6, MPV17L2, MGRN1, DAAM1, RNASE9, DACH1, LGR6, MASP2, VAC14, MYH15, KRTAP23-1, SRGAP3, TRMT44,
CDH8, PRRX1, RASSF2, GFRA1, TMEM171, MKNK1, RAVER2, PRKCQ, ADCY4, FBXW12, ZNF660, FUS, GCHFR, PHKA1, PSMA8, GNG4, SLC33A2, SLC39A3, PTPRJ, ADGRL2, SNX25, CXCL12, CACUL1, KATNB1, EFNB3,
NFE2, EMSY, ASAH1, NFXL1, CLIP1, CEP85, NAALADL2, ANKRD44, ZNF14, MAPK4, POR, FGF8, STC2, SERPINH1, SNTB1, TFEB, CYTH2, NSMCE4A, TANK, CACNA2D4, C9orf85, QTGAL, BPNT2, PPIG, MYH14,
DUSP6, DDX50, SEMA4C, MSH2, MCM5, ZNF362, ZNF654, GALK2, SLC25A25, TBC1D2B, LAG3, TLCD4, CHD1, ARHGAP25, VPS13D, MAP3K8, ESYT1, ENG, SRSF4, FAM240B, SBK2, PIM1, RAP1A, DNM2, STAC3,
ENC1, UGP2, GARNL3, TMEM236, DNAJC9, CCKBR, HLA-DMB, PUS7, KLRC4-KLRK1, MAB21L3, PIGQ, ABLIM3, TMEM135, TTC39B, COL9A2, ARAP1, NOP14, RBKS, ANKRD46, ENO4, RAB11FIP5, SEMA6A, CCDC177, YKT6, STXBP5,
HIF3A, ZNF331, COQ5, TSC2, LRRK1, NSMCE1, SERINC2, SPOCK1, DRC4, CHRNG, ZFHX2, BCO1, ZNF800, LIPG, LCE1E, STRADA, ZNF277, SLC12A8, SSBP1, DNAJB4, BCAT2, MTARC2, C21orf91, NR2F1, HM13,
PCOLCE2, UST, HOMER2, HOXD12, APOC3, SUMF1, IDS, PPP1R1C, EFHD1, PHLDB2, MSR1, C9orf152, SIX1, IQSEC1, SEMA6B, DEF6, ELF1, CACHD1, CR1L, TPP2, CATSPER4, FBN1, PLAAT4, IQGAP2, IGSF9,
SPTBN4, AGO2, URB2, SPAST, DICER1, ARL15, RTL10, NLRP3, UQCR10, SOBP, PRXL2A, UTP4, AKR1C2, ABR, ANO7, APOL3, LOC100505841, MID1IP1, ARHGEF28, CADPS, IFI16, ERCC8, RNF220, CMTM7, HYCC1,
CUEDC1, GPR146, HOXA11, CDH2, PEX11B, VMO1, HEG1, CYB5A, PPTC7, KLHL22, TPM4, RPS19BP1, PPP1R3A, LEF1, TSSK3, DDN, LRBA, TRIM28, EPDR1, USB1, PUM2, TBL1Y, ARID1B, MTERF4, PRKAR1A,
PLA2G2C, ADGRB1, TRDN, IL1RAP, CSPG4, RALGAPA1, ZSWIM3, ZMIZ1, ASDURF, SMIM2, DYM, SLC2A4RG, ST6GALNAC4, ACSL1, CNIH3, SPEN, CLPX, TMEM182, ZFYVE26, BHMT2, PDLIM1, METTL2B, SIRT6, ZNF592, TRIM63,
SPATC1L, NEURL1, SQLE, CMC1, UGT2B7, MARCHF3, TTC6, CXXC1, JRKL, SPAG9, OR1N2, FABP2, C1QTNF9B, MYO15A, FARP2, BAHCC1, GCNT2, TFAP4, DNAH11, VIM, TMEM178B, PPFIA1, TCOF1, SH3BP5, PHF20,
MAMLD1, DNAJC6, CLCNKB, RBM47, FASTKD4, GPC5, SLC4A7, PLEKHB1, TCIM, KRTAP17-1, WTIP, RDX, NOSTRIN, CNTNAP1, RAI1, DCAF4, FBXO38, PDIA5, TGFBR2, COL13A1, LDHB, CLSPN, MAFF, CASQ1, GPR161,
TMTC1, MYOCD, PKIG, KTN1, EXOC4, TMC4, CPNE4, PTPN1, FRMPD2, CHD8, ZNF141, CCDC159, FAT1, DNAH14, LMO1, PALLD, IPO11, MYL12B, TPT1, CCNG2, RFX8, LMO4, ANTXR1, INPP5B, ADAMTS17,
SIL1, RAPGEF4, NHS, MYBPC2, SLC38A4, ZNF263, MYPN, EPC1, CDC42BPA, INPP4B, CSNK2A2, PPP3CA, DDHD1, SLC7A8, DRAM1, FANCB, TRIM62, HIVEP3, SLC15A2, SOX14, CXCR6, PIGR, STMND1, SYNCRIP, CXCR4,
MKLN1, CCM2, DARS1, DNAJC16, SLCO3A1, PDXK, ITGBL1, RNF122, PPP1R9B, CRABP2, RIPOR2, ATP2A1, ADAMTSL1, AKAP13, KLRC4, FTH1, PDPK1, RAB6A, PAPPA2, MAP4K4, QSER1, NRAS, FOXI2, RTN4, KLHL8,
ALG10B, DDI2, NID1, TMEM273, ATF2, RNF128, IFT54, YY1AP1, SLC44A3, TNNT2, TULP4, ENTPD6, S100P, RNF180, TTC21A, HNRNPM, ZEB1, GPNMB, RETNLB, HSD17B3, DAAM2, BCL9L, RANBP3, TMPRSS3, ATF7IP2,
KRTAP19-3, H3C1, NUDCD2, IGDCC4, TTC31, ASAP2, TEDC1, PTGR3, RABL3, FAM13C, ATP8A1, TMEM205, EPHA4, MCC, CPA1, CEP192, UHRF1, CYP19A1, ARHGEF38, MYH9, GZF1, DDIAS, ENTHD1, EIF1AD, GDE1,
ZNF736, LMO7, SLC17A3, FZD7, DLG1, CHN1, TSC22D1, PRKD3, OR6K6, ASB2, RCAN2, EIF4ENIF1, ADAMTSL2, AOPEP, LTV1, MAP3K14, PRPSAP1, ITPR2, LEMD2, SLC29A2, TEX51, ZCCHC17, METTL25B, ISL1, CDK15,
UBA52, C5, BEX5, MTFR2, SLC7A13, JMJD1C, SYCE3, POLA1, ANXA2, GNAQ, RPL19, ELAPOR2, CCDC80, SLC38A8, USP30, LINGO2, HMCN1, TGFB3, RAB42, XKR9, H4C1, GDA, GRAMD2A, PRKCE, CBY2,
RPL22L1, GATB, PLXNC1, NDUFAF3, ARMC8, HELLS, ZNF546, KBTBD2, ATP9A, COQ8B, PLK3, ZNF282, ARL14EP, AFAP1L1, SUN3, ZBED8L, NFATC4, CCDC195, EBF2, OAZ2, WIF1, RNF26, NRXN3, PDE5A, FAM53B,
ADRA1A, SPACA9, RIMS2, PIK3R4, TBC1D5, SRP68, POU4F3, RBM25, ARB2A, SUCLG1, ESPL1, C4orf51, EDRF1, RNF4, SNIP1, GVQW3, EMG1, FMO1, MMAB, TXNDC5, CYSLTR1, HRC, CPED1, MPDZ, SZRD1,
DNMT1, NSUN6, HINFP, CDH4, DFFA, PON3, ACSL6, WDR25, FOXO6, ESPN, BEST1, GPHN, WNT3, ZG16, SRP54, XPO7, ART5, SEMA4B, GNRH2, NDRG2, ZNF107, TTI2, EPHB1, NES, MRPS16,
AARSD1, ZNF790, OFCC1, AQP7, ARL14, ZNF641, ANKRD6, PIMREG, POLR2H, CENATAC, DLG2, MYB, CAST, IKBKE, RARA, VEZT, PAPPA, SIX4, NUP214, NFKB1, DENND2B, RIBC1, GDAP1, SMAD6, PAFAH2,
GFI1B, SCN7A, GANC, PHF12, CTF1, SNX13, KYAT3, PMEPA1, RAPGEF1, OSR2, SIKE1, SATB2, HEBP2, SLC11A2, SHQ1, LNPEP, INTS1, ACLY, KIAA1671, BAALC, TRIM36, ITGA8, ATG14, MAP2K2, AUTS2,
ATP1A1, EML2, DNAH12, BLVRA, TLE6, LIMS1, SOX5, TPD52, ENPEP, ARHGAP15, GPBAR1, RRP9, FAS, FGF5, ACP7, ZNF415, TXNRD3, NR1D2, ABHD2, SEMA3A, MPHOSPH8, SH2D5, ADAMTS15, FBLN5, SMAD1,
HOXB3, IGSF3, RETSAT, RNF157, P4HA2, C12orf60, MRPS15, MAST4, ZNF417, HIVEP1, MCF2L, DGKZ, KDM5C, TMEM37, RHOC, AP4S1, RGMB, PSMG1, PBX3, USO1, MPPED2, ADD2, NEUROD4, SOX13, MGAT5,
EIF4G3, ERI1, CPD, ATP5MC3, OGT, SALL1, MVB12A, ALG3, NSL1, C1RL, MATR3, ANKRD66, MEGF10, ZSCAN5A, ZNF608, TMEM79, NISCH, RRAGA, SARM1, PIBF1, KCNJ10, PTCD1, C14orf132, TRMT1, SLC35A4,
CCAR1, PPP1CB, PTDSS2, ZFR2, SGCD, ARG2, CSAD, CEACAM16, MTX2, NHSL1, ANO2, AFAP1, ZNF496, ZNF862, LRATD2, PNOC, HEY1, GPR78, GCAT, GAB2, ANO1, FOXN3, KCNB1, MLLT3, MFN2,
DHX37, SLC6A13, PRDM5, LMX1B, SPRYD3, THOC5, ABCC10, MEX3B, NXPH1, TP53, RIOX2, ATP5PB, NDUFS2, HS1BP3, PAK1, PRICKLE1, PSPC1, WNT4, SV2C, RHOQ, MYBPH, PTPN12, SMAD3, GRK4, SMC1A,
B4GALT6, MICAL3, POLR1A, MMP23B, PLEKHG3, ACSL3, MAN2A2, VPS13A, DMGDH, CCDC196, MYO5B, TRDV2, KCNH5, OCC1, SEC14L1, CLPSL2, HES1, FSCN2, AFG3L2, SAXO4, RHOBTB3, ADCY7, RFX3, FEZ2, PANK2,
SHANK2, ING1, CMSS1, TECR, ALG6, TIMMDC1, HOXA3, DSE, PLCG2, TCF12, UBE2G1, TNRC6A, DCLRE1C, ETV4, OXSR1, APOBEC3B, MEX3A, CMTM4, IL13RA1, HAS2, PTPRG, VCF2, DAPK2, THSD4, BCL11A,
SLC26A5, MARK3, TACC2, CLMB, CRX, ANLN, KALRN, MAPRE2, ILKAP, EARS2, XPO6, NR2F2, SFXN5, MARCHF10, HUWE1, INHBE, NEDD9, RNF187, ZNF121, KLHL42, LRRC53, GPHRB, MBNL1, SLC2A1, MAG,
STUM, SEMA3C, DNAH3, SDHC, SRSF1, GNA11, KRTAP24-1, TMCO4, FBXL17, CPN1, BANF1, POLA2, SYT15, PRKG2, XPNPEP1, PDE4DIP, CD36, CFLAR, LIPC, ARHGEF1, OSR1, LRTM1, CXorf58, TAF11, DTNA,
NNAT, RILPL1, IFITM2, MED24, CAPRIN2, SF3B2, ANKRD37, ATP6V1F, CSGALNACT1, IARS1, MVK, KCNJ16, TNC, UPF1, GCNT1, ELK4, IDH3B, RGS10, ARHGAP10, MIIP, CCPG1, MBD5, SPAG17, FOXN4, DDX24,
CALM1, SF3B6, HLA-DMA, POLR3C, FBRSL1, LRP5, PLXNB1, NLRP1, TSPYL1, ZBTB38, CHD4, MVB12B, SCOC, SLC38A1, PLEKHG5, CBY3, CRTC3, ITGA11, FNBP4, AIDA, SUFU, CRIP2, MN1, AKR1B15, VPS35L,
INPP5A, FHIP1A, LDB3, PWWP2A, CTSD, BMI1, DALRD3, PLD1, ZNF3, PAQR9, PPARGC1A, PMEL, ANKRD13C-DT, IL17RD, GCLC, COG1, CLIP3, USP6NL, NCOR2, SFXN3, KIF26B, ZNF384, H2AC11, PTGER2, NRGN,
GALR2, CHRNE, PSMC3, TRIM2, PAX2, DDX23, EIF3M, PHACTR1, SLC35G4, ADAM33, CNTN5, PPP2R3C, MATN3, LETM1, RND2, ICA1L, ELAVL2, GALNT17, LAMA4, ACIN1, CYB5D1, BLOC1S5, PRDM2, AKIRIN2, RCOR2,
HDGFL2, GDNF, DHRS13, SMIM14, ACTN3, HOXB7, C13orf42, AHCTF1, NEDD4L, TLR6, EVL, WDFY1, NABP1, RPL31, OSBP2, ANO3, RSPRY1, NECAB2, SUCO, FHAD1, FES, RPS15, EGFLAM, JMJD6, MTCL1,
CDKN1C, CYP27A1, GSR, SELENOO, UACA, CYTH3, TCERG1, PLEKHM1, DGLUCY, SLC35F4, SEMA6D, CCDC77, L3MBTL3, AP2A2, DNAJC5B, SLIT1, PTEN, MATN2, COX6B1, CORO2A, ISLR, FAM20C, MYMK, VWF, CFAP251,
INTS9, ZNF787, C10orf90, CCK, SLC49A4, SPAG4, LGR4, AP3B2, SECISBP2L, BEX3, MRAP2, DNMT3A, NSF, SETD5, SYTL2, VPS41, STEAP2, ZCCHC8, TKTL1, CRADD, IL24, ITPR1, DGKD, TMEM63B, SCN2A,
GNL3L, NDUFS4, BCAN, UBC, JDP2, ABCC8, CRIP3, SYNPO, KIAA0408, CHRNA10, DCSTAMP, SEC62, BCR, ZFP91, TLR3, PIAS4, LRCH3, SGK2, SMPX, NEB, TTF2, PGPEP1, ZNF799, ELP3, SPIDR,
DDX60, AQP5, INSIG2, EFCAB7, NXT1, MLPH, TPCN1, CCDC28B, PRKRIP1, INTS4, CSDC2, G2E3, CCT5, LRRC17, IFT25, CYLD, ELK3, SHC2, RIMKLB, ATXN7L2, TH, SLC38A6, CP, VWA8, CRELD1,
PCDH15, SERPINB5, NBDY, TESK1, RADIL, LHX5, PPM1H, TBC1D1, C8orf76, PIAS2, BORCS8, CYB5R2, FAAP24, ETFA, MOSPD2, PMS2, CCDC142, C1QTNF9, RHOJ, SGK3, LPXN, ITFG2, ETHE1, SLC35E1, SH2B1,
GSTM5, NIN, PLVAP, EXOSC7, CYP4B1, SVOPL, COL20A1, CSRP2, PLEKHA6, CREM, PLA2G4A, EPB41L1, SHC3, MAD2L1BP, COL2A1, ZNF503, ANKFY1, ZP2, ALG9, GABBR2, MKRN2OS, CTNNBL1, XPO5, FRAT2, HMMR,
RPL9, TMEM184B, BSN, CDC42BPB, CNOT12, ZNF765, RAB26, GPRC5C, CKLF-CMTM1, TRPV4, FAM240C, MPST, SPOCK3, KLK8, DNAAF11, PAPSS2, NEU4, UCHL1, MTHFD1, SCARA5, UNC79, IQSEC2, PSME3IP1, ID4, GLG1,
CCL15, SPRR2F, TSPAN8, MAP1LC3B, CD164, TXLNB, SLC35B3, UPP2, PCDHGC3, C5AR1, MAPKBP1, FOXE1, RPH3AL, ZNF177, TRABD2B, KLHL27, SRCIN1, FAM135B, ZNF19, RAB11FIP4, LCN9, AGTPBP1, CPQ, CRAMP1, ASB9,
ZNF35, PTP4A1, LIMD1, PCIF1, RPS26, S100A1, RBM17, HACD2, SYNGAP1, MECR, FEM1A, CPO, EPHA7, PLCH1, ZNF567, CDC37, DOK1, FN1, NCK1, DAB2IP, ZNF423, RSPO1, OVCA2, POLD3, CHD9,
GRIP2, RPS14, MYF6, LOXL1, APOL4, CITED2, RSKR, SKAP2, SMO, ETFDH, KCTD1, TPD52L1, GAD1, RASSF5, GBX1, ARID5B, MGAT4B, ENPP6, CALML4, FOXL1, NFYB, KIAA0586, ADARB2, PSAT1, MAP1LC3C,
CRY1, RAB31, MRTFB, IMPACT, GNAO1, ARHGAP6, PBDC1, CDH12, SH3KBP1, NELFCD, ZNF775, CPSF3, PAQR3, METTL16, BTN2A1, RESF1, HYOU1, CRIPTO, CFAP44, ATF6B, ZNF385C, FOXK1, TM2D3, ELF3, GET1,
VGLL4, WEE1, DAXX, OR52K2, SUSD1, ANAPC5, UNC119, ZNF441, AFG2B, SPATA17, USH1C, KLHL18, GRIN2B, OPRM1, PALM2AKAP2, UCN3, RBMS1, RBPMS, TESC, ORC5, TNPO1, NSD1, CRISP2, CACNA1A, PKM,
TANGO6, DIP2C, MFAP3L, ADAMTS5, CFAP20, PLEKHA7, CHRAC1, FGGY, METTL2A, ZNF541, KRT35, NRL, RPL27A, RND3, ACOT8, GTPBP2, S100A6, MYO10, GABRB3, MAP3K2, DHX36, VWC2, MBD2, DPP8, APBB3,
FSBP, DYSF, TM9SF4, KLF13, LSM1, TOX4, DTNB, ERICH1, ROR2, ASB3, TRIM37, IL13, TRIM44, KCTD20, MMS19, DIS3, TWIST2, TMBIM6, INTS12, HOMER3, GBP1, CLDN11, SNAP29, C6orf52, GLS,
SLC4A11, GNPTAB, TMEM105, VDAC1, GML, ARMCX2, OSBPL6, COPS5, GALE, PPP6R3, MIDN, MYOZ3, CFAP161, MAP3K7, CECR2, TP53BP2, PSMA1, CA12, PLOD3, SULT1C4, CDK7, REEP2, OXGR1, RNF207, COL4A1,
ZDHHC5, MID2, SPART, LTBP1, SLC36A4, MTSS2, KRT19, HDGF, TLE5, NLRX1, SPIRE2, HAUS8, MTHFSD, DEDD, TLE3, HCST, TSC1, DPPA4, AGPAT4, RPL38, MYBPC1, MPRIP, MLIP, RAB11FIP2, ATP10D,
PANK1, CENPS-CORT, SCAND3, PANK3, BATF2, TBC1D8, SLC18A1, SH2D6, STON2, PREX2, EVC, TMEM141, SCARB1, RNF113A, C3orf80, PYDC1, ANGPTL2, WRAP53, BCAT1, IL19, XPOT, KMT5A, PPP3CB, ASIC3, DHCR7,
DZIP1, MID1, MICAL1, GLRX, GNB1L, TMEM185A, IPO9, UNC13B, PTOV1, CDKL5, ZSCAN1, BRCA1, PPP2R1A, EHMT1, ANKS1B, SCML4, FRAS1, REPIN1, IGFL2, TTC7A, JMJD8, PGPEP1L, FAM107A, STAP2, CRMP1,
GIPC3, SLC26A7, RPAP1, VIPR1, DYRK2, VEPH1, ECE1, OTOG, LARP1, RBM20, LIMS2, MASP1, GRAMD1B, SLC25A37, TAOK1, RPS24, FKBP1A, ADGRB3, GPHA2, PPFIA3, MCHR1, USP32, TENM2, RAVER1, LINC03041,
WFIKKN2, BCL3, RIOK3, GBA1, HEPHL1, RGS7, MTARC1, CTIF, PPP1R1A, PLA2G4D, ZNF280C, DDX18, CETN3, ATIC, MEOX2, RNF169, ITGB6, ANK3, RBP2, STOX1, TRIM17, ACVR1, CDH10, FGFBP2, SUPT3H,
KIAA0232, PTPN2, DHRS2, MYO7B, NEK3, KDM4B, HAGH, SLFN5, GREB1L, CHCHD4, ELSPBP1, SHMT2, MAPKAPK3, ZNF813, IRS2, PBX1, TCEA1, TCEANC, BST2, SEMA4F, RBM39, RNASE10, SLX9, ZNF709, C22orf31,
PPP2R1B, DIPK2A, ENOSF1, AIMP2, ZNF706, ARFIP2, PRSS23, ANGPTL4, FOXM1, DERL1, HNRNPU, NCOA4, EMP1, NRDC, MYO3A, DENND3, RPL27, HOMEZ, BAG3, LYPD6B, SLC12A6, PRKCH, NPHS1, MUC19, ST6GAL1,
TIPIN, RNF141, TMEM190, KCTD14, WNT9A, KCTD2, ZNF444, GPR180, EXOSC9, HOXB1, ACTR1A, STAM, MRTFA, TSPAN10, AHRR, TFAM, BABAM2, TSHZ1, KCNC2, PHF7, AGAP3, PACSIN2, BIVM, TRAF5, TOPBP1,
CHCHD3, PCBP3, ST3GAL4, CHCT1, OR51D1, DIS3L2, SEMA3B, SLC15A4, TOMM20, ACTL6A, MYOG, ATG4B, ZNF385D, GNG5, KCNG1, ADIPOR1, DHFR2, GSK3A, RASA3, ARSG, SKP1, FADS1, GUSB, GALNT18, NAA38,
FBLN1, TPH2, TRA2B, CCDC33, JOSD1, TRIO, KPNA3, OCM, SCHIP1, CNOT10, PRDM11, IL12RB1, MITF, SPATA6, FBXL13, FRYL, DENND5B, IGF2, THAP11, ARCN1, CEP76, DNAH2, IGFBP2, ZNF366, QTRT1,
PLBD1, KCNK1, TENT2, RPL24, IMPG1, MEST, HOXD3, NCF2, CHURC1-FNTB, PXDNL, GATM, HOXB4, TRAJ52, LOX, RASGRP3, NUDT15, SIGLECL1, CAPN6, LIN52, PLEKHO1, ALOX15, RAG1, TUBA1A, TMEM239, PNPT1,
AJAP1, TTYH2, SH3TC1, BTNL9, PHKG2, ZNF321P, GATAD2A, ZC2HC1A, EML1, YTHDC1, TRAV17, MGST2, AHNAK2, POLR2F, SLC9A1, SREBF1, NDUFS7, RHBDD3, WWOX, ADGRA2, ACTMAP, GJA1, ST6GALNAC2, ZNF816, MANSC4,
DGKB, TET2, PBLD, SUGCT, RUMY2, ITGB1BP1, TBCA, H2AC18, CGB7, PER2, DYTN, IPMK, CFAP221, GSE1, SSTR3, KANK1, KLF10, NHERF2, TMEM126A, LRRC37A3, EGLN2, SCAF4, FMO5, MTHFR, PIGB,
PDE4D, BTN3A3, SOX6, KAZN, ECHDC1, GIPC2, TUBA4B, FOLR2, MS4A8, CD109, ZNF438, STK39, CEP72, SEPTIN2, ITGB5, RTKN2, PARP15, MYBL1, ANKRD55, IMPA2, PDE3A, SPHK1, RFC2, NDUFA1, YAP1,
ENTREP1, SULT1C2, HS3ST3A1, TRIM38, GNE, RARB, PC, BCL2L13, GPSM1, TP63, YTHDF2, CDCP2, CTNND2, SEMA3D, DCAF8, RBFOX3, NUP54, BBS4, IST1, OLFML2A, SLC25A30, GXYLT2, TRAPPC9, SCAMP4, LILRB3,
LYPLAL1, GRIK4, ZAP70, KIF7, RAB11FIP1, EMB, BANP, ZNF738, HDAC9, GALNT5, SLC44A2, ZDHHC18, COX7A2L, SNRPE, NFKBID, RBM3, HSPBAP1, HSD17B12, SECISBP2, RBFOX2, ZBTB20, MPC2, ATP6V0C, PTCH1, MOB1A,
LRRC49, SNAP91, HMBOX1, PARP8, NOP10, CNKSR3, AP1B1, SIX2, LOXL2, ZGRF1, FOXJ3, CLRN1, FGF6, SPON2, ATP2C1, ZBP1, FAM13A, FKBP5, FRMD4B, RBSN, SLC13A3, ADAMTS12, IRF6, GRIK2, TIPRL,
EPAS1, SKIDA1, MTMR8, ALDH1A2, COMMD3, GTF2A1, CLDN4, IFITM10, ATRX, DCAF5, SMARCD2, CYTIP, LAMB1, RHPN1, TEKT4, PPP1R3D, TTC1, DCAF11, NDST1, TTC24, TEX2, ZNF675, NECTIN1, CRABP1, MAPKAP1,
HP1BP3, TNK2, ZFX, CXXC5, TEX9, RFX4, WDR77, C11orf96, TIPE1, CHSY1, PGBD5, NMT2, COPS4, PPP1R3C, VILL, NEMF, BMP3, FLNB, FKBP10, PDLIM3, PPP1R12A, SPOCK2, ALDH6A1, SPPL3, DNAJC2,
TBX19, ZNF750, IMMP2L, TRGJP, FLRT1, BRICD5, RAB34, PHC2, SMG5, EEF2, SPSB4, SCNM1, GAL3ST1, RUFY1, PTPRU, CCN4, OGFOD3, NPLOC4, RPL23A, NDST3, EPHX1, HBB, TTC23, KAT2B, TMEM117
